Tubulin
Homo sapiens, Harmonizome dataset InterPro Predicted Protein Domain Annotations

Link: https://www.ebi.ac.uk/interpro/entry/IPR000217
Set type: protein domain
Association: protein-protein domain associations by sequence similarity to domain signatures
Measurement: association by computational motif search

Genes (21):
TUBB4A, TUBA3E, TUBD1, TUBB6, EHHADH, TUBA1A, TUBA3D, TUBA4A, TUBG2, TUBA1C, TUBAL3, TUBE1, TUBB8, TUBB3, TUBB2B, TUBA1B, TUBB2A, TUBB1, TUBB, TUBG1, TUBB4B
